Organism: Mus musculus
Source: MSigDB 2026.2.Mm, GO biological process

Members (38):
Scnn1b, Ednrb, Mip, Has2, Cftr, Upk3a, Aqp11, Mllt6, Ctns, Aqp12, Aqp6, Aqp7, Aqp9, Avp, Inpp5k, Edn1, Aqp2, Aqp5, Aqp8, Aqp3, Aqp4, Mylk2, Sctr, Csf2, Ext2,
Aqp1, Avpr2, Cldn18, Slc5a1, Ahcyl1, Slc26a6, Pkp1, Itpr1, Ext1, Slc14a1, Large1, Slc4a11, Hyal2

Gene list: GOBP_FLUID_TRANSPORT
fluid transport
Exact source: GO:0042044
